# PMC9035581-HEP4-6-1157-s002.docx-3-Supplementary Table S5 Gene Expression Signature Of Endogenous FOXS1 Silencing In SNU-449 Cells FOXS1

Organism: Homo sapiens
Source: Enrichr library Rummagene transcription factors
Set type: gene sets mined from supplementary tables of open-access papers
Resource: https://rummagene.com/

Genes (159):
ANXA7, AK2, CDC23, MFAP3, ZNF334, HS2ST1, DDAH1, TMEM248, STEEP1, BCAP29, SYPL1, TMEM64, CIDEC, CLDN1, BTG3, RAB8B, DUS2, RAP1GDS1, RBSN, GMPR2, PRRC2C, PLPBP, OSBPL5, GNA13, PPAT,
LAP3, PDPK1, SWAP70, PPIF, LNPK, PPP2R1B, PDCD6IP, ERLIN2, CRYZ, HDAC1, MMS22L, GGACT, EMC10, KDELR2, RDX, RELL1, KLF13, RPAP3, RP2, HAUS6, ATP6V1A, TBC1D16, CTNNB1, NUP35, RPL37,
NAP1L4, SLC25A44, MRPL19, SGTB, LMBR1, PTGFRN, PHTF2, TBC1D2, UBE2O, SLC31A1, DERL1, IFI44, MRPL22, BRCC3, ANKRD13C, PGM2L1, NRAS, MCTS1, EIF2S1, SEC24A, SFXN4, RDH11, ADAM17, NPTN, ETF1,
RASSF1, SUV39H2, PTH2R, GCNT3, NARF, ANKRD44, TMTC3, TSPYL6, NECTIN2, ID2, COMMD10, GPD1L, SLC39A14, TTC27, LOXL2, PPP2R3C, CEP19, IPPK, EFCAB14, ZBTB9, FAM135A, TCF7, ZCCHC2, TEX15, ITGA6,
MBD1, RNF14, ZFTRAF1, CUTC, FZD5, ERLIN1, YWHAG, KLHL2, THRA, RAP1BL, IL1RAP, WDR82, THBD, CFL2, MAP3K20, FBXO33, RB1, MSANTD3, MPP2, DNAJA3, FOXS1, CAB39, MAP2K1, JDP2, MLX,
HNRNPR, ATP6V1E2, RTCA, ASPH, NUP98, ARL8B, FECH, B4GALT4, TAF11, PDPK2P, UMPS, SLC25A13, EIF2A, ETV1, ENTPD4, MTMR2, AIDA, STBD1, IKBIP, SPTB, HINT3, NAPG, RAP1B, SNRPC, MAPRE1,
C1GALT1, TSPYL1, PMM2, HACD1, AMMECR1L, UBLCP1, SMIM13, AXIN2, HNRNPH2

Study: PMC9035581
